Set: Endothelial Cell Hepatic Sinusoid Liver CL:1000398
Species: Mus musculus
Database: Enrichr library Tabula Muris
Set type: marker genes of a cell type
Resource: https://tabula-muris.ds.czbiohub.org/

Genes (91):
Myct1, F8, Prickle1, Tfpi, Flt4, Tmem88, Ccdc80, Cd300lg, Nid1, Clec14a, Cdh5, Timp3, Col4a2, Mmrn2, Cldn5, Egfl7, Flt1, Hspg2, Slc43a3, Ushbp1, Acer2, Sox18, Fam167b, Cd38, Pde2a,
Prex2, Nav1, Maf, Col13a1, Icam2, Fgd5, Hecw2, Sparc, Ackr5, Fcgr2b, Clec4g, Oit3, Tmem204, Jam2, Itga9, Cyp4b1, Plekhg1, Bmp2, Amotl1, Dlc1, Rasgrp3, Rasip1, Gatm, Ltbp4, Mrc1,
Cyp26b1, Ramp2, Ehd3, Il6st, Plxnc1, Elk3, Gja4, Esam, Tie1, Bace2, Tinagl1, Dnase1l3, Stab1, Dab2, Lrrc32, Ptprb, Adam23, Tspan7, Gpihbp1, Cd93, Igfbp7, Aqp1, Emilin1, Sema6a, Pecam1,
Eng, Calcrl, Cd55, Nrp1, Arhgap31, Kit, C1qtnf1, Stab2, Tek, Robo4, Plxnd1, Nrp2, Gng11, Kdr, Npr1, Col4a1
